Organism: Homo sapiens
Source: Gene Ontology annotations
Aspect: molecular function
Evidence codes: IBA biological aspect of ancestor; IPI physical interaction

Genes annotated directly (2):
- IL6R (interleukin 6 receptor): enables, IPI with IL6 PMID:12829785; IBA
- IL6ST (interleukin 6 cytokine family signal transducer): contributes to, IPI with IL6 PMID:12829785; IBA

GO term: interleukin-6 binding
Binding to interleukin-6.
Identifier: GO:0019981
Synonyms: IL-6 binding
Parent terms: is a growth factor binding; is a cytokine binding
